H zone
Danio rerio, Gene Ontology annotations

A relatively pale zone traversing the center of the A band of a sarcomere, visible in relaxed muscle fibers; consists of the central portion of thick (myosin) filaments that are not overlapped by thin (actin) filaments.

Identifier: GO:0031673
Synonyms: H band; H disc
Parent terms: is a cellular anatomical structure; part of A band
Aspect: cellular component
Evidence codes: IEA electronic annotation

Genes annotated directly (1):
- dst (dystonin): located in, IEA
